Organism: Homo sapiens
Source: miEAA, miRPathDB GO Biological process mature

microRNAs (18):
- hsa-let-7e-5p
- hsa-miR-125a-5p
- hsa-miR-125b-1-3p
- hsa-miR-16-5p
- hsa-miR-185-5p
- hsa-miR-199a-3p
- hsa-miR-199a-5p
- hsa-miR-200a-3p
- hsa-miR-203a-3p
- hsa-miR-26a-5p
- hsa-miR-30a-5p
- hsa-miR-34a-5p
- hsa-miR-3690
- hsa-miR-484
- hsa-miR-615-3p
- hsa-miR-877-5p
- hsa-miR-9-3p
- hsa-miR-92a-3p

microRNA set: mitochondrion organization
